Organism: Homo sapiens
Source: Enrichr library CORUM
Set type: subunits of a protein complex or assembly
Resource: http://mips.helmholtz-muenchen.de/genre/proj/corum/

Genes (15):
ABCB5, LOC100130932, SNRNP48, SNRNP25, SNRPE, TOE1, SNRPB, YBX1, SNRPD3, SNRPF, PRKRIP1, LOC100129492, SRSF7, PDCD7, SNRPD2

Gene list: 12S U11 snRNP (human)
